# NK T cell differentiation

Organism: Sus scrofa
Source: Gene Ontology annotations
Aspect: biological process
Evidence codes: IBA biological aspect of ancestor; IEA electronic annotation

The process in which a precursor cell type acquires the specialized features of a NK T cell.

Genes annotated directly (3):
- ATF2 (activating transcription factor 2): involved in, IEA
- ITK (IL2 inducible T cell kinase): involved in, IBA
- ZBTB7B (zinc finger and BTB domain containing 7B): involved in, IEA

Further genes annotated to more specific terms (1):
TOX

Identifier: GO:0001865
Synonyms: natural killer T cell differentiation; natural T cell differentiation; NK T lymphocyte differentiation; NK T-cell differentiation; NK T-lymphocyte differentiation; NKT cell differentiation
Parent terms: is a alpha-beta T cell differentiation
Child terms with annotated genes: NK T cell lineage commitment (1)
